Disease: primary ovarian insufficiency 19
Species: Rattus norvegicus
Database: Rat Genome Database disease ontology annotations
Description: A primary ovarian insufficiency characterized by irregular menses that cease in the third decade of life that has material basis in homozygous or compound heterozygous mutation in the HSF2BP gene on chromosome 21q22.
Identifier: DOID:0112278
Synonyms: POF19; POI19; premature ovarian failure 19
Parent terms: is a autosomal recessive disease; is a primary ovarian insufficiency
Evidence codes: ISO sequence orthology; ISS sequence or structural similarity

Genes annotated directly (1):
- Hsf2bp (heat shock transcription factor 2 binding protein): ISO from OMIM; ISO from ClinVar PMID:25741868; ISS from MouseDO
